Birk-Landau-Perez Syndrome
Rattus norvegicus, Rat Genome Database disease ontology annotations

Identifier: DOID:9007774
Synonyms: BILAPES; PSYCHOMOTOR REGRESSION-OCULOMOTOR APRAXIA-MOVEMENT DISORDER-NEPHROPATHY SYNDROME; SLC30A9-RELATED DISORDER
Parent terms: is a syndrome; is a Multiple Abnormalities
Evidence codes: ISO sequence orthology

Genes annotated directly (1):
- Slc30a9 (solute carrier family 30 member 9): ISO from OMIM; ISO from ClinVar PMID:25741868
